Organism: Rattus norvegicus
Source: Gene Ontology annotations
Aspect: biological process
Evidence codes: IBA biological aspect of ancestor; IEA electronic annotation; ISO sequence orthology

Genes annotated directly (7):
- Fn1 (fibronectin 1): acts upstream of or within, ISO | involved in, ISO
- Gdnf (glial cell derived neurotrophic factor): acts upstream of or within, ISO
- Nrp1 (neuropilin 1): involved in, IEA; ISO
- Nrp2 (neuropilin 2): involved in, ISO
- Phox2b (paired-like homeobox 2b): involved in, ISO
- Sema3a (semaphorin 3A): involved in, IBA; ISO
- Sema3f (semaphorin 3F): involved in, IBA; IEA; ISO

GO term: neural crest cell migration involved in autonomic nervous system development
Any neural crest cell migration that is involved in autonomic nervous system development.
Identifier: GO:1901166
Parent terms: is a neural crest cell migration; part of autonomic nervous system development
Child terms with annotated genes: neural crest cell migration involved in sympathetic nervous system development (1)
